# Human papillomavirus 104 E6 protein (gene: E6)

Organism: Homo sapiens
Source: Enrichr library Virus-Host PPI P-HIPSTer 2020
Set type: human proteins that interact, or are predicted to interact, with a virus or viral protein
Resource: http://phipster.org/

Genes (14):
ATM, GRB2, BAG3, YWHAQ, YWHAE, SFN, STAT3, YWHAB, SRC, YWHAG, YWHAH, STAT1, BRCA1, YWHAZ
